GO term: response to UV-C
Species: Arabidopsis thaliana
Database: Gene Ontology annotations
Description: Any process that results in a change in state or activity of a cell or an organism (in terms of movement, secretion, enzyme production, gene expression, etc.) as a result of a UV-C radiation stimulus. UV-C radiation (UV-C light) spans the wavelengths 100 to 280 nm.
Identifier: GO:0010225
Synonyms: response to germicidal ultraviolet light stimulus; response to germicidal ultraviolet radiation stimulus; response to shortwave ultraviolet light stimulus; response to shortwave ultraviolet radiation stimulus; response to UV-C light stimulus; response to UV-C radiation stimulus
Parent terms: is a response to UV
Child terms with annotated genes: cellular response to UV-C (4)
Aspect: biological process
Evidence codes: IDA direct assay; IEP expression pattern; IMP mutant phenotype

Genes annotated directly (11):
- TK1a (Thymidine kinase): involved in, IEP PMID:25537647; IMP PMID:25537647
- PAD4 (alpha/beta-Hydrolases superfamily protein): involved in, IMP PMID:11826312
- MC8 (metacaspase 8): acts upstream of or within, IEP PMID:17998208
- CKA3 (Protein kinase superfamily protein): acts upstream of or within, IMP PMID:22487192
- MKP1 (mitogen-activated protein kinase phosphatase 1): acts upstream of or within, IMP PMID:11274055
- LIG6 (DNA LIGASE 6): involved in, IDA PMID:15155891
- AT4G15475 (F-box/RNI-like superfamily protein): acts upstream of or within, IMP PMID:30466592
- CKA1 (casein kinase alpha 1): acts upstream of or within, IMP PMID:22487192
- CKA2 (casein kinase II, alpha chain 2): acts upstream of or within, IMP PMID:22487192
- AT5G21900 (RNI-like superfamily protein): acts upstream of or within, IMP PMID:30466592
- AT2G06040 (F-box/LRR protein): acts upstream of or within, IMP PMID:30466592

Further genes annotated to more specific terms (4):
ETL1, PCC1, REV3, TED4
